positive regulation of protein localization to meiotic spindle pole body
Candidozyma auris, Gene Ontology annotations

Any process that increases the frequency, rate or extent of protein localization to a meiotic spindle pole body.

Identifier: GO:0140434
Parent terms: is a regulation of protein localization to meiotic spindle pole body; is a positive regulation of protein localization to spindle pole body
Regulates: positively regulates protein localization to meiotic spindle pole body
Aspect: biological process
Evidence codes: IEA electronic annotation

Genes annotated directly (1):
- B9J08_003424: acts upstream of or within, IEA
